# DNA-binding transcription factor activity

Organism: Drosophila melanogaster
Source: Gene Ontology annotations
Aspect: molecular function
Evidence codes: IBA biological aspect of ancestor; IDA direct assay; IEA electronic annotation; IGI genetic interaction; IMP mutant phenotype; IPI physical interaction; ISM sequence model; ISS sequence or structural similarity; NAS non-traceable author statement; TAS traceable author statement

A transcription regulator activity that modulates transcription of gene sets via selective and non-covalent binding to a specific double-stranded genomic DNA sequence (sometimes referred to as a motif) within a cis-regulatory region. Regulatory regions include promoters (proximal and distal) and enhancers. Genes are transcriptional units, and include bacterial operons.

Genes annotated directly (93):
- l(1)sc (lethal of scute): contributes to, IDA PMID:1915272
- az2 (az2): enables, ISS PMID:9601993
- abd-A (abdominal A): enables, IMP PMID:1979297
- lz (lozenge): enables, IEA; ISS PMID:8675007
- grh (grainy head): enables, IDA PMID:8543159; IEA
- cad (caudal): enables, IDA PMID:18271625; IBA
- hb (hunchback): enables, IDA PMID:18271625
- unpg (unplugged): enables, IMP PMID:8582298
- dan (distal antenna): enables, IMP PMID:17493605; IEA
- Vsx1 (Visual system homeobox 1): enables, ISS PMID:18723351
- CG33557 (uncharacterized protein): enables, ISS PMID:11404084
- stc (shuttle craft): enables, IEA; ISS PMID:8524296
- Vsx2 (Visual system homeobox 2): enables, ISS PMID:18723351
- sc (scute): enables, IEA; ISS PMID:1915272
- Hsf (Heat shock factor): enables, IDA PMID:1899357; IEA; IBA
- run (runt): enables, IDA PMID:9834198; IEA
- eve (even skipped): enables, IDA PMID:18271625
- bcd (bicoid): enables, IDA PMID:18271625; IEA
- srp (serpent): enables, IEA; ISS PMID:8187633
- sage (salivary gland-expressed bHLH): enables, IEA; ISS PMID:11404084
- btd (buttonhead): enables, IDA PMID:8259212; IGI with UniProtKB:P08047 PMID:8259212
- gt (giant): enables, IDA PMID:18271625; IEA
- E2f1 (E2F transcription factor 1): enables, IDA PMID:8114698; ISS PMID:8114698
- bsh (brain-specific homeobox): enables, NAS PMID:8101170
- Abd-B (Abdominal B): enables, IDA PMID:16814723
- bab2 (bric a brac 2): enables, TAS PMID:12350340; IEA
- D (Dichaete): enables, IDA PMID:17360441; ISS PMID:8951082
- net (net): enables, IEA; IBA; ISS PMID:11404084
- jumu (jumeau): enables, IEA; IBA
- apt (apontic): enables, IDA PMID:12506002
- wor (worniu): enables, ISS PMID:10562554
- dsf (dissatisfaction): enables, TAS PMID:10648226; IEA
- maf-S (maf-S): contributes to, IDA PMID:10952900 | enables, IEA
- Kr-h1 (Kruppel homolog 1): enables, IBA; ISS PMID:3096579
- org-1 (optomotor-blind-related-gene-1): enables, IDA PMID:15582779; IEA
- ken (ken and barbie): enables, IMP PMID:16401426; IBA
- ind (intermediate neuroblasts defective): enables, IDA PMID:17360441
- Dif (Dorsal-related immunity factor): enables, IDA PMID:7621828; IEA
- rib (ribbon): enables, TAS PMID:12593813
- Alh (Alhambra): enables, IMP PMID:11165485
- Trf2 (TATA box binding protein-related factor 2): enables, IDA PMID:12459787; TAS PMID:12878007
- Max (Max): enables, IDA PMID:8929412; IBA
- TfAP-2 (Transcription factor AP-2): enables, IDA PMID:9788434; IEA
- caup (caupolican): enables, ISS PMID:8620542
- dysf (dysfusion): contributes to, IDA PMID:17628356 | enables, IPI with tgo PMID:17652079; ISS PMID:11404084
- E(spl)mgamma-HLH (Enhancer of split mgamma, helix-loop-helix): enables, IMP PMID:28899667
- Kr (Kruppel): enables, IDA PMID:18271625; IBA
- cas (castor): enables, NAS PMID:1418995
- exd (extradenticle): enables, IMP PMID:8104703; IEA
- opa (odd paired): enables, ISS PMID:7781900
- CG3328 (uncharacterized protein): enables, IEA; IBA
- Deaf1 (Deformed epidermal autoregulatory factor-1): enables, IDA PMID:18550807
- ouib (ouija board): enables, IDA PMID:26658797; IMP PMID:26658797
- Myb (Myb oncogene-like): enables, TAS PMID:14616073
- hth (homothorax): enables, IMP PMID:16778079
- Mnt (Mnt): enables, IEA; ISS PMID:11404084
- bab1 (bric a brac 1): enables, TAS PMID:12350340; IEA
- Sp1 (Sp1): enables, IDA PMID:16155187; ISS PMID:8892232
- tgo (tango): enables, IDA PMID:17628356; IPI with sim PMID:17652079; IPI with trh PMID:17652079; IPI with FB:FBgn0290398 PMID:17652079; 2 more
- dve (defective proventriculus): enables, TAS PMID:10512197; IEA; ISS PMID:9732270
- Cf2 (Chorion factor 2): enables, IDA (has input mir-276a) PMID:27162360
- Dlip3 (Dorsal interacting protein 3): enables, IDA PMID:12459265
- acj6 (abnormal chemosensory jump 6): enables, IDA PMID:12097480; IEA
- Fer3 (48 related 3): enables, ISS PMID:11404084
- fru (fruitless): enables, TAS PMID:10648226; NAS PMID:11092827; NAS PMID:7938017
- trh (trachealess): contributes to, IPI with tgo PMID:21061019 | enables, IPI with tgo PMID:17652079; IEA
- ab (abrupt): enables, NAS PMID:7498790
- odd (odd skipped): enables, ISS PMID:2120051
- MTF-1 (Metal response element-binding Transcription Factor-1): enables, IDA PMID:16751183
- gcm2 (gcm2): enables, IDA PMID:11532931
- ac (achaete): enables, IEA; ISS PMID:1915272
- rgr (regular): enables, IBA; ISM PMID:11988018
- E(spl)mbeta-HLH (Enhancer of split mbeta, helix-loop-helix): enables, IMP PMID:28899667
- Myc (Myc): enables, IDA PMID:25858587; IDA (has input mir-277) PMID:32810129; IDA PMID:9037036
- Pdp1 (PAR-domain protein 1): enables, IDA PMID:9409684; IEA
- dpn (deadpan): enables, IMP PMID:28899667
- foxo (forkhead box, sub-group O): enables, IMP PMID:12908874; IEA
- cnc (cap-n-collar): contributes to, IDA PMID:10952900 | enables, TAS PMID:11518508; IEA
- Hand (hand): enables, ISS PMID:11404084
- da (daughterless): enables, IDA PMID:1915272
- sisA (sisterless A): enables, NAS PMID:10648226
- CG2889 (uncharacterized protein): enables, IEA; ISS
- lola (longitudinals lacking): enables, ISS PMID:8050351
- sim (single-minded): enables, IPI with tgo PMID:17652079; IEA
- danr (distal antenna-related): enables, IMP PMID:17493605; IEA
- kni (knirps): enables, IDA PMID:18271625; IEA
- gce (germ cell-expressed bHLH-PAS): enables, IEA; ISS PMID:11404084
- cwo (clockwork orange): enables, IDA PMID:17578907; IDA PMID:17578908
- CrebA (Cyclic-AMP response element binding protein A): enables, IDA PMID:1508208; IEA
- dar1 (dendritic arbor reduction 1): enables, ISS PMID:21368042
- Trl (Trithorax-like): enables, IMP PMID:11024164
- pros (prospero): enables, IMP PMID:11262236; NAS PMID:1720353
- ham (hamlet): enables, IMP PMID:15075290

Genes annotated directly: enables, IEA (121):
- zen (zerknullt)
- Ets97D (Ets at 97D)
- pdm3 (pou domain motif 3)
- fd96Cb (forkhead domain 96Cb)
- Doc1 (Dorsocross1)
- Jra (Jun-related antigen)
- CrebB (Cyclic-AMP response element binding protein B)
- pdm2 (POU domain protein 2)
- svp (seven up)
- comr (cookie monster)
- trx (trithorax)
- NFAT (NFAT nuclear factor)
- Doc3 (Dorsocross3)
- aop (anterior open)
- CG32006 (uncharacterized protein)
- Rel (Relish)
- Eip75B (Ecdysone-induced protein 75B)
- ro (rough)
- CG11085 (uncharacterized protein)
- slbo (slow border cells)
- CG34224 (uncharacterized protein)
- ase (asense)
- slp2 (sloppy paired 2)
- ewg (erect wing)
- H15 (H15)
- Mabi (Mabiki)
- Hr39 (Hormone receptor-like in 39)
- FoxP (Forkhead box P)
- Xbp1 (X box binding protein-1)
- eg (eagle)
- ftz-f1 (ftz transcription factor 1)
- gem (gemini)
- knrl (knirps-like)
- sd (scalloped)
- Clk (Clock)
- croc (crocodile)
- RunxB (Runt related B)
- Nf-YA (Nuclear factor Y-box A)
- kn (knot)
- tll (tailless)
- Hr83 (Hormone receptor 83)
- Octbeta2R (Octopamine beta2 receptor)
- grau (grauzone)
- CHES-1-like (Checkpoint suppressor 1-like)
- Doc2 (Dorsocross2)
- Eip74EF (Ecdysone-induced protein 74EF)
- nub (nubbin)
- GATAd (GATAd)
- byn (brachyenteron)
- Su(var)2-1 (Suppressor of variegation 2-1)
- lab (labial)
- fd19B (forkhead domain 19B)
- ocm (over compensating males)
- Hr78 (Hormone-receptor-like in 78)
- cyc (cycle)
- Hr38 (Hormone receptor-like in 38)
- pnt (pointed)
- grn (grain)
- REPTOR (Repressed by TOR)
- Eip78C (Ecdysone-induced protein 78C)
- crc (cryptocephal)
- Atf6 (Atf6)
- vvl (ventral veins lacking)
- bin (biniou)
- nerfin-2 (nervous fingers 2)
- Dfd (Deformed)
- Ets96B (Ets96B)
- Ets65A (Ets at 65A)
- Su(H) (Suppressor of Hairless)
- Ubx (Ultrabithorax)
- CG9727 (uncharacterized protein)
- slp1 (sloppy paired 1)
- FoxK (Forkhead box K)
- Ets21C (Ets at 21C)
- C15 (C15)
- Irbp18 (Inverted repeat binding protein 18 kDa)
- vri (vrille)
- dl (dorsal)
- oc (ocelliless)
- CG7786 (uncharacterized protein)
- Antp (Antennapedia)
- Hr4 (Hormone receptor 4)
- Hnf4 (Hepatocyte nuclear factor 4)
- kay (kayak)
- pnr (pannier)
- fd3F (forkhead domain 3F)
- zen2 (zerknullt-related)
- MESR3 (Misexpression suppressor of ras 3)
- GATAe (GATAe)
- Atf3 (Activating transcription factor 3)
- CG15011 (uncharacterized protein)
- fd59A (forkhead domain 59A)
- Hr3 (Hormone receptor 3)
- p53 (p53)
- mid (midline)
- Scr (Sex combs reduced)
- nerfin-1 (nervous fingers 1)
- Hr51 (Hormone receptor 51)
- fd102C (forkhead domain 102C)
- fkh (fork head)
- ERR (estrogen-related receptor)
- usp (ultraspiracle)
- Atf-2 (Activating transcription factor-2)
- NfI (Nuclear factor I)
- btn (buttonless)
- dany (distal antenna-young)
- Crg-1 (Circadianly Regulated Gene)
- EcR (Ecdysone receptor)
- REPTOR-BP (REPTOR-binding partner)
- RunxA (Runt related A)
- Stat92E (Signal-transducer and activator of transcription protein at 92E)
- bi (bifid)
- FoxL1 (Forkhead box L1)
- Ets98B (Ets at 98B)
- Usf (Usf)
- Rfx (Rfx)
- Hr96 (Hormone receptor-like in 96)
- tj (traffic jam)
- pb (proboscipedia)
- tomb (tombola)
- fd96Ca (forkhead domain 96Ca)

Genes annotated directly: enables, IBA (39):
exex, CG2129, pita, sens, CG1603, Zif, CG4730, wdn, Blimp-1, CG9215, kmg, CG6254, vis, CG11902, CG12769, CG9932, pzg, CG30020, Odj, E(var)3-9, CG17568, ato, CTCF, Prdm13, achi,
sov, Paris, Cph, CG3407, klu, CG10366, CG7368, CG6654, topi, CG8944, su(Hw), Glut4EF, CG14655, tx

Genes annotated directly: enables, ISS (31):
Awh CG10321 CG10654 CG10669 CG10959 CG14667 CG14711 CG17803 CG17806 CG18476 CG18764 CG2202 CG2712 CG3032 CG30431 CG31365 CG31441 CG3281 CG4318 CG43689 CG4424 CG4820 CG4854 CG6813 HHEX
Hinfp idc kipf Nnk Phs Ptx1

Genes annotated directly: enables, ISS; IBA (16):
CG11696 CG4282 CG10147 CG7963 CG12219 CG4707 CG18262 CG31388 CG12391 CG11695 Zaf1 CG8319 CG17612 CG15073 CG8388 CG17359

Complexes and other annotated entities (1):
- CCAAT-binding factor complex: enables, NAS PMID:17216611

Further genes annotated to more specific terms (264):
ranshi, CG2116, ci, SoxN, CG10462, CG17328, CG32772, Plzf, dimm, Kah, Rx, Nf-YB, CG3065, hkb, CG1792, Sox15, ara, Asciz, Hesr, dati, Med, Mad, tup, HLH3B, CG31612,
Adf1, su(sable), jim, slou, dsx, Sox21b, lmd, CG42741, D19A, E(spl)m5-HLH, dmrt99B, MEP-1, nau, pho, twi, HGTX, inv, CG7101, CG12605, Pph13, salr, E(spl)m7-HLH, B-H1, ss, CG11906,
zfh2, Axud1, Mondo, Clamp, pad, CG13123, CG11456, CG7691, bs, sob, Sox100B, CG11617, Lmx1a, Smox, CG8478, CG7386, dmrt11E, Mef2, Cp190, hang, E5, CG7987, ap, CG12236, crol,
ush, Lim3, cg, Oli, sima, erm, CG4360, Hey, salm, trem, ct, CG32767, Neu2, CG10348, tsh, Aef1, luna, CkIIalpha-i1, sens-2, dec, cato, bigmax, indra, CG3847, CG31224,
gsb, crp, CG10274, CG2120, dac, en, OdsH, CG12942, CG15269, Camta, Fer1, hry, CG4496, Drgx, Poxm, CG43347, dmrt93B, CG9609, PHDP, mirr, CG4328, D19B, chn, CG10431, ftz,
l(2)gd1, repo, CG6791, bowl, Sry-delta, l(3)neo38, CG17385, Spps, tap, vnd, Mrtf, ttk, CG1602, fuss, CG10543, Lim1, simj, CG6689, RAF2, CG15696, CG5245, Cdc5, CG11294, CG4709, CG11398,
CG12299, CG18011, ich, cbt, Lime, Sidpn, peb, Mitf, CG8159, cic, Pur-alpha, br, CG4374, CG15478, shn, bbx, bap, CG7512, scrt, sr, CG42726, Sry-beta, Charon, rn, M1BP,
esg, gcm, dwg, zld, unc-4, so, sna, B-H2, Fer2, CG1529, prg, CG1647, CG34031, Snoo, row, NK7.1, HLH4C, lbe, Met, CG15710, HLH54F, hbn, tio, CG12071, nom,
Hmx, CG1233, CG18599, lms, CG32532, Optix, MESR4, al, gsb-n, CG18081, SREBP, H2.0, sug, lbl, CG9876, CG17801, Dbx, Poxn, ovo, prd, Dll, pan, Dp, tin, sqz,
E(spl)m3-HLH, Gsc, gl, scro, zfh1, CG15725, Boh1, CG1663, Six4, ems, otp, CG34367, E2f2, Sox14, amos, ZIPIC, brk, CG15715, toe, phol, E(spl)m8-HLH, E(spl)mdelta-HLH, Klf15, CG8089, Nf-YC,
toy, Sox21a, CG11247, CG1024, CG14710, onecut, Dr, zf30C, ATbp, eyg, ey, Opbp, sv, Sox102F

Identifier: GO:0003700
Synonyms: DNA binding transcription factor activity; gene-specific transcription factor activity; sequence-specific DNA binding transcription factor activity
Parent terms: is a transcription regulator activity
Child terms with annotated genes: DNA-binding transcription factor activity, RNA polymerase II-specific (487); DNA-binding transcription activator activity (108); DNA-binding transcription repressor activity (63); ligand-modulated transcription factor activity (23)
